# syntaxin-1 binding

Organism: Bos taurus
Source: Gene Ontology annotations
Aspect: molecular function
Evidence codes: IBA biological aspect of ancestor

Binding to a syntaxin-1 SNAP receptor.

Genes annotated directly: enables, IBA (4):
- SNAP25 (synaptosome associated protein 25)
- STXBP1 (syntaxin binding protein 1)
- STXBP2 (syntaxin binding protein 2)
- VAMP2 (vesicle associated membrane protein 2)

Identifier: GO:0017075
Parent terms: is a syntaxin binding
